Prolonged bleeding after surgery
Homo sapiens, DisGeNET, all sources

UMLS: C4021646
Class: Pathologic Function

Score 0.1 to 0.3 (11):
F7 F10 F13A1 F13B GP1BA GP1BB GP9 ITGA2B ITGB3 VWF P2RY12
